# regulation of granulocyte differentiation

Organism: Mus musculus
Source: Gene Ontology annotations
Aspect: biological process
Evidence codes: IMP mutant phenotype

Any process that modulates the frequency, rate or extent of granulocyte differentiation.

Genes annotated directly (2):
- Rara (retinoic acid receptor, alpha): acts upstream of or within, IMP (regulates granulocyte differentiation) PMID:11222375
- Rbp1 (retinol binding protein 1, cellular): acts upstream of or within, IMP PMID:11222375

Further genes annotated to more specific terms (18):
- Adipoq (adiponectin, C1Q and collagen domain containing)
- C1qc (complement component 1, q subcomponent, C chain)
- Ceacam1 (CEA cell adhesion molecule 1)
- Cul4a (cullin 4A)
- Evi2b (ecotropic viral integration site 2b)
- Gfi1b (growth factor independent 1B)
- Hax1 (HCLS1 associated X-1)
- Hcls1 (hematopoietic cell specific Lyn substrate 1)
- Ikzf1 (IKAROS family zinc finger 1)
- Il5 (interleukin 5)
- Inpp5d (inositol polyphosphate-5-phosphatase D)
- Lef1 (lymphoid enhancer binding factor 1)
- Mir223 (microRNA 223)
- Prdm16 (PR domain containing 16)
- Runx1 (runt related transcription factor 1)
- Tesc (tescalcin)
- Trib1 (tribbles pseudokinase 1)
- Zbtb46 (zinc finger and BTB domain containing 46)

Identifier: GO:0030852
Parent terms: is a regulation of myeloid leukocyte differentiation
Regulates: regulates granulocyte differentiation
Child terms with annotated genes: negative regulation of granulocyte differentiation (10); positive regulation of granulocyte differentiation (11); regulation of eosinophil differentiation (2); regulation of neutrophil differentiation (4)
